# hyperuricemia

Organism: Homo sapiens
Source: Harmonizome dataset DISEASES Text-mining Gene-Disease Association Evidence Scores
Set type: disease
Association: gene-disease associations from automated text-mining of biomedical literature
Measurement: association by text-mining

An acquired metabolic disease that has_material_basis_in an abnormally high level of uric acid in the blood. (Human Disease Ontology, DOID_1920)

Genes (184):
SLC2A9, HPRT1, UMOD, SLC22A12, BCKDHA, SLC2A6, XDH, G6PC1, SLC22A6, ABCG2, TAP1, PRPS1L1, SLC22A11, SLC17A3, INS, PRPSAP1, PRPS1, SLC16A9, APRT, SLC17A1, CARMIL1, LUC7L2, SLC5A12, CRP, PFKM,
ALB, FBXL20, PRPS2, GPATCH8, SLC22A13, GGT1, ACE, REN, PRPSAP2, APOC3, COX18, HNF1B, SLC2A5, PPAT, ALDH16A1, APOB, SLC22A8, MOCOS, PDZK1, ZNF365, ADRB3, NPHP1, ANKRD17, SLC37A4, FABP2,
PDSS2, CEP104, KHK, PNP, LIN9, GJA4, PARD3B, DECR1, SLC22A9, ADSL, ADSS2, SAE1, CABIN1, GOT2, LEP, SPTA1, SLC22A2, GDA, OIT3, ZPBP2, GCG, APOA1, STARD8, NPHP4, B2M,
ALPG, ALPP, ALPL, OR5K2, TCTA, GGT2P, ANKH, ABCC4, APPL1, MTHFR, NLRP3, LPA, CDS2, SLC28A2, COG2, TMOD4, GRIN3A, PTH, ECHS1, TMEM18, SLC22A7, APOE, LGALS9, TNF, CRYM,
CLDN16, IL1B, CYBA, PSRC1, ADA, CCL2, ABCG8, SOCS3, GOT1, G6PD, CARD17P, SLC26A3, SLC5A8, SARS1, CELSR2, PRRC2A, CST3, EMP1, NARS1, FBXO2, MLXIPL, CDH4, TTK, SMCP, HRAS,
EDN1, FBXO17, BAG6, FBXO42, APOA2, MSH5, TAS1R1, ABCD2, PPARG, CELA2A, HEXA, SPAG7, PYGB, UBTF, PYGL, UGT1A3, ADORA2A, IL6, LCAT, LYZ, NPHP3, SLCO1C1, COPS2, KIF3A, ADH7,
PYGM, SOD2, UGT1A10, UGT1A8, UGT1A5, UGT1A4, KLHL17, SLCO4A1, LGALS13, PARVA, TRDN, CARD8, ADORA2B, CAT, NAAA, LPL, FTO, UGT1A7, UGT1A9, PDXP, PTGS2, PPARA, PIK3C2A, LRSAM1, ENO3,
MCAM, LRP2, DFFB, HCAR2, CD79A, AARS1, CFAP74, CYP2E1, SUOX
